GO term: double-stranded RNA binding
Species: Xenopus laevis
Database: Gene Ontology annotations
Description: Binding to double-stranded RNA.
Identifier: GO:0003725
Synonyms: dsRNA binding
Parent terms: is a RNA binding
Aspect: molecular function
Evidence codes: IDA direct assay; IEA electronic annotation; ISS sequence or structural similarity

Genes annotated directly (5):
- ilf3.L (interleukin enhancer binding factor 3 L homeolog): enables, IEA; ISS
- rc3h1.L (ring finger and CCCH-type domains 1 L homeolog): enables, ISS
- ilf3.S (interleukin enhancer binding factor 3 S homeolog): enables, IDA PMID:18636753; IDA PMID:7922339; IEA
- znf346.S (zinc finger protein 346 S homeolog): enables, IDA PMID:9268652; IEA
- dhx9.L (DEAH-box helicase 9 L homeolog): enables, IEA; ISS

Genes annotated directly: enables, IEA (9):
- dhx33.L (DEAH-box helicase 33 L homeolog)
- dhx9.S (DEAH-box helicase 9 S homeolog)
- mrpl44.S (mitochondrial ribosomal protein L44 S homeolog)
- prkrip1.L (PRKR interacting protein 1) L homeolog)
- satpb.L (succinate-acetate transporter protein gene b L homeolog)
- tarbp2.L (TARBP2 subunit of RISC loading complex L homeolog)
- tarbp2.S (TARBP2 subunit of RISC loading complex S homeolog)
- yrdc.L (yrdC N6-threonylcarbamoyltransferase domain containing L homeolog)
- yrdc.S (yrdC N6-threonylcarbamoyltransferase domain containing S homeolog)
